# regulation of mitotic actomyosin contractile ring contraction

Organism: Candida albicans SC5314
Source: Gene Ontology annotations
Aspect: biological process
Evidence codes: IEA electronic annotation

Any process that modulates the frequency, rate or extent of mitotic actomyosin contractile ring contraction.

Genes annotated directly (1):
- RHO1 (Rho family GTPase): acts upstream of or within, IEA

Further genes annotated to more specific terms (4):
DBF2 MOB1 CMP1 CST20

Identifier: GO:1903471
Synonyms: regulation of contractile ring contraction involved in cell cycle cytokinesis involved in mitotic cell cycle; regulation of cytokinesis, actomyosin ring contraction involved in mitotic cell cycle; regulation of mitotic actomyosin contractile ring constriction
Parent terms: is a regulation of actomyosin contractile ring contraction; is a regulation of mitotic cytokinetic process
Regulates: regulates mitotic actomyosin contractile ring contraction
Child terms with annotated genes: negative regulation of mitotic actomyosin contractile ring contraction (1); positive regulation of mitotic actomyosin contractile ring contraction (3)
